# protein localization

Organism: Homo sapiens
Source: miEAA, miRPathDB GO Biological process mature

microRNAs (63):
- hsa-miR-1-3p
- hsa-miR-100-5p
- hsa-miR-106b-5p
- hsa-miR-124-3p
- hsa-miR-125a-5p
- hsa-miR-125b-5p
- hsa-miR-126-3p
- hsa-miR-128-3p
- hsa-miR-1296-5p
- hsa-miR-133a-3p
- hsa-miR-135a-5p
- hsa-miR-138-5p
- hsa-miR-141-3p
- hsa-miR-143-3p
- hsa-miR-144-3p
- hsa-miR-148a-3p
- hsa-miR-149-5p
- hsa-miR-155-5p
- hsa-miR-15a-5p
- hsa-miR-15b-5p
- hsa-miR-16-5p
- hsa-miR-17-5p
- hsa-miR-186-5p
- hsa-miR-193a-3p
- hsa-miR-193b-3p
- hsa-miR-195-5p
- hsa-miR-199a-5p
- hsa-miR-19a-3p
- hsa-miR-200a-3p
- hsa-miR-205-5p
- hsa-miR-20a-5p
- hsa-miR-21-5p
- hsa-miR-218-5p
- hsa-miR-22-3p
- hsa-miR-221-3p
- hsa-miR-223-3p
- hsa-miR-27a-3p
- hsa-miR-29a-3p
- hsa-miR-29b-3p
- hsa-miR-30a-5p
- hsa-miR-31-5p
- hsa-miR-324-3p
- hsa-miR-331-3p
- hsa-miR-33a-5p
- hsa-miR-34a-5p
- hsa-miR-3617-5p
- hsa-miR-378a-3p
- hsa-miR-423-3p
- hsa-miR-4278
- hsa-miR-451a
- hsa-miR-493-3p
- hsa-miR-497-5p
- hsa-miR-615-3p
- hsa-miR-641
- hsa-miR-663a
- hsa-miR-6789-5p
- hsa-miR-744-5p
- hsa-miR-877-3p
- hsa-miR-9-5p
- hsa-miR-92a-3p
- hsa-miR-92b-3p
- hsa-miR-93-5p
- hsa-miR-935
